Organism: Mus musculus
Source: Mouse Genome Informatics, Mammalian Phenotype annotations of single-gene genotypes

Genes whose perturbation gives this phenotype (18):
- Alo2: Alo2/Alo2 PMID:15854131; Alo2/Alo2<+> PMID:15854131
- Brd4 (bromodomain containing 4): Brd4<Gt(pGT1.8TM)ST132Nimr>/Brd4<+> PMID:11997514
- Rag1 (recombination activating 1): Rag1<tm1Mom>/Rag1<tm1Mom> PMID:16880407
- Cdsn (corneodesmosin): Cdsn<tm1Mmat>/Cdsn<tm1Mmat> PMID:18436651
- Vdr (vitamin D (1,25-dihydroxyvitamin D3) receptor): Vdr<tm2Ska>/Vdr<tm2Ska> PMID:16880407
- Ifih1 (interferon induced with helicase C domain 1): Ifih1<Rgsc422>/Ifih1<+> PMID:24530055
- Alo1: Alo1/Alo1<+> PMID:15854131; Alo1/Alo1 PMID:15854131
- Itgb2 (integrin beta 2): Itgb2<tm1Bay>/Itgb2<tm1Bay> PMID:8700894
- Ttc7 (tetratricopeptide repeat domain 7): Ttc7<fsn>/Ttc7<fsn>; Ttc7<fsn-Jic>/Ttc7<fsn-Jic> PMID:16093647
- Sharpin (SHANK-associated RH domain interacting protein): Sharpin<cpdm>/Sharpin<cpdm> PMID:10201907
- Dsg4 (desmoglein 4): Dsg4<lah-J>/Dsg4<lah-J> PMID:10839719
- Zap70 (zeta-chain (TCR) associated protein kinase): Zap70<m1Saka>/Zap70<m1Saka> PMID:14647385
- Cst6 (cystatin E/M): Cst6<ichq>/Cst6<+> PMID:9212754
- Uros (uroporphyrinogen III synthase): Uros<tm2Rjde>/Uros<tm3Rjde> PMID:16532394
- Hpgds (hematopoietic prostaglandin D synthase): Hpgds<tm1Urad>/Hpgds<tm1Urad> PMID:16547141
- Relb (Relb proto-oncogene, NFKB subunit): Relb<tm1Brv>/Relb<tm1Brv> PMID:10940923
- Ctse (cathepsin E): Ctse<tm1Kjy>/Ctse<tm1Kjy> PMID:14769879
- Il22 (interleukin 22): Il22<tm1.1Lex>/Il22<tm1.1Lex> PMID:17187052

Phenotype: mixed cellular infiltration to dermis
gradual accumulation of mixed cell types in the dermis that are not normally found there
Identifier: MP:0001246
Parent terms: is a abnormal dermal layer morphology
